DisGeNET Gene-Disease Associations
Organism: Homo sapiens
Source: Harmonizome
Gene-disease associations sourced from curated repositories, GWAS catalogues, animal models and the scientific literature

Emotional Disorder: OSR1
Leptin Dysfunction: LEP
Adenoma, Cortisol-Producing: CYP21A2
Lipoprotein Disorder: APOC3, CDC42, LDLR
Abnormality Of The Forearm: BANF1
  An abnormality of the lower arm. (Human Phenotype Ontology, HP_0002973)
Hand Foot Uterus Syndrome: HOXA13, HOXD13
Arylsulfatase A Deficiency: ARSA, NPC1
Alpha Thalassemia Minor: HBA1, HBA2
Varicose Veins Of Lower Extremity: CCL2, F3, MYH9, SLC2A9
Opium Dependence: DRD2
Paternal Uniparental Disomy Of Chromosome 20: UROD
Classic Medulloblastoma: EFS, PARP1, SHH
Peripapillary Atrophy: NRL, TEAD1
Follicle-Stimulating Hormone Deficiency, Isolated: BRD2, FSHB, SMAD4
Spinal Cord Myoclonus: DRD2, KCTD17, SGCE, TOR1A
Childhood Malignant Fibrous Histiocytoma Of Bone: MDM2, MYC
Primary Pulmonary Hypoplasia: EFNB2
Delayed Delivery: BDNF
Severe Receptive Language Delay: DYRK1A, LAMA1, MTOR, PTCH1
Sarcoma Of Breast: FLT3, ITGA4, NPM1, TP53
Leg Ischaemia: ANGPTL4, EPO, PC, THBS1, VEGFA
Sickle Cell-Thalassemia Disease: G6PD, GSR, NHS, PGD
Acute Chagas' Disease: MT-CO2, PTGS2, TRIM21, TWIST1
Cerebellar Cognitive Affective Syndrome: ERBB2, STUB1
Infectious Myositis: IL1RN, TARS1
Atypical Burkitt'S Lymphoma: BCL2, MYC
Residual Ovary Syndrome: BRCA2, CYP19A1
Gaming Disorder: BAG3, CHRNA4, GDNF, LEP, PITX2, SOSTDC1
Drug-Induced Erythema Multiforme: IFNG, TNF
Sleep-Related Painful Erections: REM1
